# Paragangliomas 1

Organism: Homo sapiens
Source: Enrichr library Rare Diseases GeneRIF ARCHS4 Predictions
Set type: genes associated with a disease
Resource: https://www.ncbi.nlm.nih.gov/gene/about-generif

Genes (200):
ABCD1, ABL1, ACLY, ACTN4, ADCY6, AKT1, AKT1S1, ANAPC2, ANKRD52, AP3D1, APH1A, ARF3, ARFGAP1, ARHGAP35, ARHGEF11, ATG9A, ATN1, ATP1A1, ATP6V0C, ATXN2L, ATXN7L3, BAG6, BCAR1, BLTP2, BSG,
BTBD2, CANT1, CAPNS1, CARM1, CD151, CD81, CDC42BPB, CDC42EP1, CDK16, CENPB, CEP170B, CERS2, CHERP, CHMP4B, CHPF, CIC, CLCN7, CLPTM1, CLUH, CNOT12, CNOT3, CTNNA1, CTSA, CYB5R3, DAB2IP,
DAG1, DAPK3, DLST, DNM2, DVL1, DVL3, EIF3B, EIF4G1, ERF, ESRRA, FAM168B, FBRSL1, FBXL19, GAA, GANAB, GAS2L1, GATAD2A, GCN1, GIPC1, GLYR1, GNA11, GNAS, GNB1, GNB2, GPR107,
GRINA, GTF3C1, HDGF, HDLBP, HNRNPUL1, INF2, INPPL1, INTS1, IRAK1, ITGB5, KDM5C, KHSRP, KIAA2013, KIF1C, KLC2, LAMB2, LAMP1, LARP1, LGALS3BP, LONP1, LRRC59, LSS, LZTS2, MAFG, MAPKAPK2,
MAZ, MEGF8, MEPCE, MFN2, MGAT4B, MINK1, MLLT1, MOGS, MYO1C, NACC1, NAGLU, NCOR2, NDST1, NECTIN2, NELFB, NFE2L1, NOMO1, NOMO2, NPLOC4, NUCB1, OGDH, P4HB, PCNX3, PDXK, PHRF1,
PIK3R2, PLCB3, PLEKHM2, PLOD3, PLXNB2, PPP1R12C, PRKACA, PRKCSH, PRPF19, PRR12, PRRC2A, PSMD3, PTMS, PTPA, PTPN23, RAB1B, RAB35, RAD23B, REPIN1, REXO1, RNF187, RNF40, RUSF1, SBF1, SCAF1,
SCRIB, SDF4, SEC16A, SEC61A1, SELENON, SENP3, SH3GLB2, SIN3B, SKI, SLC27A4, SLC38A10, SLC39A7, SLC4A2, SMARCD2, SMG5, SREBF2, STRN4, SUPT6H, SURF4, SZRD1, TAOK2, TBC1D16, TBC1D9B, TFE3, TMEM129,
TMEM184B, TMEM250, TMEM259, TMEM63B, TNPO2, TRAF7, TRIM28, TSPAN9, TTYH3, U2AF2, UBA1, UBE2M, UBQLN4, UPF1, VPS37C, WFS1, WIZ, YKT6, ZC3H7B, ZDHHC5, ZNF358, ZNF664, ZNF768, ZNF865, ZSWIM8
